# Atrophic pituitary gland

Organism: Homo sapiens
Source: Human Phenotype Ontology gene annotations

Partial or complete wasting (loss) of the pituitary gland.

Genes with this phenotype in their diseases (1):
- NDE1 (nudE neurodevelopment protein 1): Hydranencephaly (ORPHA:2177, frequent)

Identifier: HP:0410279
Synonyms: Atrophic pituitary; Pituitary gland atrophy
Parent terms: is a Small pituitary gland
